# HBV genotype B P protein (gene: P)

Organism: Homo sapiens
Source: Enrichr library Virus-Host PPI P-HIPSTer 2020
Set type: human proteins that interact, or are predicted to interact, with a virus or viral protein
Resource: http://phipster.org/

Genes (18):
- YWHAG (tyrosine 3-monooxygenase/tryptophan 5-monooxygenase activation protein gamma)
- YWHAQ (tyrosine 3-monooxygenase/tryptophan 5-monooxygenase activation protein theta)
- BRCA1 (BRCA1 DNA repair associated)
- ESR1 (estrogen receptor 1)
- YWHAB (tyrosine 3-monooxygenase/tryptophan 5-monooxygenase activation protein beta)
- FN1 (fibronectin 1)
- HSPA4 (heat shock protein family A (Hsp70) member 4)
- CSNK2A1 (casein kinase 2 alpha 1)
- SRC (SRC proto-oncogene, non-receptor tyrosine kinase)
- EP300 (EP300 lysine acetyltransferase)
- PKM (pyruvate kinase M1/2)
- YWHAZ (tyrosine 3-monooxygenase/tryptophan 5-monooxygenase activation protein zeta)
- NPM1 (nucleophosmin 1)
- ELAVL1 (ELAV like RNA binding protein 1)
- GRB2 (growth factor receptor bound protein 2)
- SMAD3 (SMAD family member 3)
- YWHAH (tyrosine 3-monooxygenase/tryptophan 5-monooxygenase activation protein eta)
- YWHAE (tyrosine 3-monooxygenase/tryptophan 5-monooxygenase activation protein epsilon)
